# Beta-Aminoisobutyric Acid, Urinary Excretion of

Organism: Homo sapiens
Source: Rat Genome Database disease ontology annotations
Evidence codes: IAGP association of genotype and phenotype

Genes annotated directly (1):
- AGXT2 (alanine--glyoxylate aminotransferase 2): IAGP from ClinVar; IAGP from OMIM; IAGP from ClinVar PMID:25741868

Identifier: DOID:9008474
Synonyms: BAIB Urinary Excretion; Hyper-Beta-Aminoisobutyric Aciduria
Parent terms: is a amino acid metabolic disorder
